Intermediate GABAergic neuron, Brain
Mus musculus, CellMarker 2.0

Cell Ontology: CL:0000617
Papers: Molecular Fingerprint and Developmental Regulation of the Tegmental GABAergic and Glutamatergic Neurons Derived from the Anterior Hindbrain. Cell reports 2020 (PMID 33053343)
Tissue: Brain
Condition: normal

Marker genes (3):
- Zfpm1 (zinc finger protein, multitype 1): experiment (PMID 33053343)
- St18 (suppression of tumorigenicity 18): experiment (PMID 33053343)
- Pdzk1ip1 (PDZK1 interacting protein 1): experiment (PMID 33053343)
